Organism: Mus musculus
Source: TFLink, small-scale evidence

Targets (2):
- Acvr1 (activin A receptor, type 1): inferred by curator [TRRUST]; PMID 29087512, 8543151
- Tgfb1 (transforming growth factor, beta 1): inferred by curator [TRRUST]; PMID 29087512, 8543151

Transcription factor: Ctf1 (cardiotrophin 1)
